# multicellular organismal-level iron ion homeostasis

Organism: Gallus gallus
Source: Gene Ontology annotations
Aspect: biological process
Evidence codes: IEA electronic annotation

A chemical homeostatic process involved in the maintenance of a steady state level of iron within extracellular body fluids, such as blood, xylem or phloem, of a multicellular organism. This is distinct from maintenance of cellular homeostasis, which occurs within a cell.

Genes annotated directly: involved in, IEA (8):
CYBRD1 TFRC BMP6 PICALM HMOX1 HEPH SLC11A2 TMPRSS6

Identifier: GO:0060586
Synonyms: multicellular organismal iron ion homeostasis
Parent terms: is a monoatomic cation homeostasis; is a inorganic ion homeostasis; is a multicellular organismal-level chemical homeostasis
